# AGCAGCA

Organism: Gallus gallus
Source: miEAA, miRBase Seed family mature

microRNAs (6):
gga-miR-12274-5p, gga-miR-16-5p, gga-miR-15c-5p, gga-miR-15a, gga-miR-15b-5p, gga-miR-16c-5p
